Organism: Homo sapiens
Source: miEAA, GO Annotations indirect mature

microRNAs (9):
- hsa-miR-548ar-3p
- hsa-miR-942-5p
- hsa-miR-548a-3p
- hsa-miR-548f-3p
- hsa-miR-3191-5p
- hsa-miR-548e-3p
- hsa-miR-5582-3p
- hsa-miR-26b-3p
- hsa-miR-548az-3p

microRNA set: positive regulation of cap-dependent translational initiation (GO:1903676)
